Organism: Homo sapiens
Source: Enrichr library Rummagene transcription factors
Set type: gene sets mined from supplementary tables of open-access papers
Resource: https://rummagene.com/

Genes (141):
- A1CF (APOBEC1 complementation factor)
- ACRBP (acrosin binding protein)
- ADCY2 (adenylate cyclase 2)
- ADGRD1 (adhesion G protein-coupled receptor D1)
- AIFM3 (AIF family member 3)
- AKR1C1 (aldo-keto reductase family 1 member C1)
- AKR1C2 (aldo-keto reductase family 1 member C2)
- AKR1C3 (aldo-keto reductase family 1 member C3)
- AKR1C4 (aldo-keto reductase family 1 member C4)
- ALS2CL (ALS2 C-terminal like)
- AMIGO2 (adhesion molecule with Ig like domain 2)
- B3GALT5 (beta-1,3-galactosyltransferase 5)
- BCL11A (BCL11 transcription factor A)
- BMP2 (bone morphogenetic protein 2)
- BNIP5 (BCL2 interacting protein 5)
- C2CD4C (C2 calcium dependent domain containing 4C)
- CA11 (carbonic anhydrase 11 (inactive))
- CCDC28A (coiled-coil domain containing 28A)
- CCN5 (cellular communication network factor 5)
- CD83 (CD83 molecule)
- CDH17 (cadherin 17)
- COL27A1 (collagen type XXVII alpha 1 chain)
- COL28A1 (collagen type XXVIII alpha 1 chain)
- CPNE9 (copine family member 9)
- CRISPLD1 (cysteine rich secretory protein LCCL domain containing 1)
- CYBRD1 (cytochrome b reductase 1)
- DACT2 (dishevelled binding antagonist of beta catenin 2)
- DDC (dopa decarboxylase)
- DHRS9 (dehydrogenase/reductase 9)
- DIO1 (iodothyronine deiodinase 1)
- ERP27 (endoplasmic reticulum protein 27)
- FBXO2 (F-box protein 2)
- FCGRT (Fc gamma receptor and transporter)
- FEZ1 (fasciculation and elongation protein zeta 1)
- FN1 (fibronectin 1)
- FSD1 (fibronectin type III and SPRY domain containing 1)
- GALNT6 (polypeptide N-acetylgalactosaminyltransferase 6)
- GAS2L2 (growth arrest specific 2 like 2)
- GCOM1 (GCOM1, MYZAP-POLR2M combined locus)
- GDAP1L1 (ganglioside induced differentiation associated protein 1 like 1)
- GIMAP6 (GTPase, IMAP family member 6)
- GPER1 (G protein-coupled estrogen receptor 1)
- GPR149 (G protein-coupled receptor 149)
- GPX2 (glutathione peroxidase 2)
- GPX3 (glutathione peroxidase 3)
- GRB10 (growth factor receptor bound protein 10)
- GREM2 (gremlin 2, DAN family BMP antagonist)
- GSN (gelsolin)
- GTF2IRD2 (GTF2I repeat domain containing 2)
- GTF2IRD2B (GTF2I repeat domain containing 2B)
- HABP2 (hyaluronan binding protein 2)
- HERC3 (HECT and RLD domain containing E3 ubiquitin protein ligase 3)
- HSD17B14 (hydroxysteroid 17-beta dehydrogenase 14)
- ID3 (inhibitor of DNA binding 3)
- IFITM2 (interferon induced transmembrane protein 2)
- IFITM3 (interferon induced transmembrane protein 3)
- IL2RG (interleukin 2 receptor subunit gamma)
- INSM2 (INSM transcriptional repressor 2)
- IRF8 (interferon regulatory factor 8)
- JAK3 (Janus kinase 3)
- KCNA2 (potassium voltage-gated channel subfamily A member 2)
- KLHDC8A (kelch domain containing 8A)
- KRT36 (keratin 36)
- LDAF1 (lipid droplet assembly factor 1)
- LDLRAD1 (low density lipoprotein receptor class A domain containing 1)
- LRTM2 (leucine rich repeat transmembrane protein 2)
- LURAP1L (leucine rich adaptor protein 1 like)
- MARCHF11 (membrane associated ring-CH-type finger 11)
- MATN2 (matrilin 2)
- MLIP (muscular LMNA interacting protein)
- MR1 (major histocompatibility complex, class I-related)
- MSRB3 (methionine sulfoxide reductase B3)
- MUC13 (mucin 13, cell surface associated)
- MYZAP (myocardial zonula adherens protein)
- N4BP2L1 (NEDD4 binding protein 2 like 1)
- NEURL1 (neuralized E3 ubiquitin protein ligase 1)
- NEURL3 (neuralized E3 ubiquitin protein ligase 3)
- NR1H4 (nuclear receptor subfamily 1 group H member 4)
- NRAP (nebulin related anchoring protein)
- OPTN (optineurin)
- P4HA3 (prolyl 4-hydroxylase subunit alpha 3)
- PADI2 (peptidyl arginine deiminase 2)
- PDLIM3 (PDZ and LIM domain 3)
- PEX10 (peroxisomal biogenesis factor 10)
- PEX11G (peroxisomal biogenesis factor 11 gamma)
- PGM5 (phosphoglucomutase 5)
- PIGR (polymeric immunoglobulin receptor)
- PLA2G2F (phospholipase A2 group IIF)
- PLIN1 (perilipin 1)
- PLSCR1 (phospholipid scramblase 1)
- POF1B (POF1B actin binding protein)
- POLR2M (RNA polymerase II subunit M)
- PPARGC1B (PPARG coactivator 1 beta)
- PPM1N (protein phosphatase, Mg2+/Mn2+ dependent 1N (putative))
- PRSS1 (serine protease 1)
- PRSS2 (serine protease 2)
- PRSS3 (serine protease 3)
- PRSS3P2 (PRSS3 pseudogene 2)
- PTGER4 (prostaglandin E receptor 4)
- RAMP2 (receptor activity modifying protein 2)
- RASSF10 (Ras association domain family member 10)
- REG4 (regenerating family member 4)
- RELB (RELB proto-oncogene, NF-kB subunit)
- RIIAD1 (regulatory subunit of type II PKA R-subunit domain containing 1)
- RNF212 (ring finger protein 212)
- RXRG (retinoid X receptor gamma)
- S100A14 (S100 calcium binding protein A14)
- SCGN (secretagogin, EF-hand calcium binding protein)
- SHC2 (SHC adaptor protein 2)
- SHH (sonic hedgehog signaling molecule)
- SLC15A2 (solute carrier family 15 member 2)
- SLC30A3 (solute carrier family 30 member 3)
- SOX2 (SRY-box transcription factor 2)
- SP100 (SP100 nuclear body protein)
- SPACA9 (sperm acrosome associated 9)
- SPINK1 (serine peptidase inhibitor Kazal type 1)
- STK32A (serine/threonine kinase 32A)
- SYNGR3 (synaptogyrin 3)
- TBC1D1 (TBC1 domain family member 1)
- TGM3 (transglutaminase 3)
- THBS1 (thrombospondin 1)
- TMEM158 (transmembrane protein 158)
- TMEM176B (transmembrane protein 176B)
- TMPRSS4 (transmembrane serine protease 4)
- TNNT1 (troponin T1, slow skeletal type)
- TRIM54 (tripartite motif containing 54)
- TTBK1 (tau tubulin kinase 1)
- UBE2L6 (ubiquitin conjugating enzyme E2 L6)
- UGT2B10 (UDP glucuronosyltransferase family 2 member B10)
- UGT2B11 (UDP glucuronosyltransferase family 2 member B11)
- UGT2B15 (UDP glucuronosyltransferase family 2 member B15)
- UGT2B17 (UDP glucuronosyltransferase family 2 member B17)
- UGT2B28 (UDP glucuronosyltransferase family 2 member B28)
- UGT2B4 (UDP glucuronosyltransferase family 2 member B4)
- UGT2B7 (UDP glucuronosyltransferase family 2 member B7)
- UPK3A (uroplakin 3A)
- VPS37D (VPS37D subunit of ESCRT-I)
- VSTM2L (V-set and transmembrane domain containing 2 like)
- WNK4 (WNK lysine deficient protein kinase 4)
- WNT11 (Wnt family member 11)
- ZBTB16 (zinc finger and BTB domain containing 16)

Set: PMC9942993-pone.0281645.s002.xlsx-AR-as adaptive-ENSEMBL AR
Study: PMC9942993
